# positive regulation by host of viral transcription

Organism: Homo sapiens
Source: miEAA, miRPathDB GO Biological process mature

microRNAs (11):
- hsa-miR-200b-3p
- hsa-miR-4428
- hsa-let-7b-5p
- hsa-miR-6800-5p
- hsa-miR-139-5p
- hsa-miR-34a-5p
- hsa-miR-4720-3p
- hsa-miR-4804-3p
- hsa-miR-149-5p
- hsa-miR-429
- hsa-miR-200c-3p
